Organism: Caenorhabditis elegans
Source: WormBase anatomy annotations

Genes expressed here (18):
- mom-2 (Protein mom-2): WBPaper00050597
- cnd-1 (Neurogenic differentiation factor 1): uncertain, WBPaper00004409
- plp-1 (Transcriptional activator plp-1): WBPaper00032400
- ten-1 (EGF-like domain-containing protein;Teneurin-1;Tox-GHH domain-containing protein): WBPaper00025239
- glp-1 (glp-1/Notch intracellular domain): WBPaper00001941
- inx-3 (Innexin-3): WBPaper00005835
- ceh-13 (Homeobox protein ceh-13): WBPaper00005094
- nhr-2 (Nuclear hormone receptor family member nhr-2): WBPaper00002779
- sdz-36 (SKN-1 Dependent Zygotic transcript): WBPaper00024645
- sdz-33 (F-box associated domain-containing protein sdz-33): WBPaper00024645
- hcp-3 (Histone H3-like centromeric protein hcp-3): uncertain, WBPaper00005281
- mes-3 (Polycomb protein mes-3): WBPaper00005019
- mrg-1 (Mortality factor related protein 1): WBPaper00028985
- wee-1.1 (Membrane-associated tyrosine- and threonine-specific cdc2-inhibitory kinase wee-1.1): WBPaper00003510; WBPaper00045713
- sun-1 (Sun domain-containing protein 1): WBPaper00006526
- scc-1 (Sister chromatid cohesion protein 1): WBPaper00005937
- sdz-4 (F-box domain-containing protein): WBPaper00024645
- lit-1 (Serine/threonine kinase NLK): WBPaper00006460

Genes expressed here: WBPaper00025235 (5):
ref-1, hlh-27, hlh-29, hlh-26, hlh-25

Structure: ABplp
embryonic cell
Identifier: WBbt:0006279
Parent terms: is a embryonic cell
